Disease: familial temporal lobe epilepsy 2
Species: Rattus norvegicus
Database: Rat Genome Database disease ontology annotations
Description: A temporal lobe epilepsy characterized by autosomal dominant inheritance of complex or partial seizures and childhood febrile seizures that has material basis in variation in the chromosome region 12q22-q23.3.
Identifier: DOID:0060755
Synonyms: ETL2; FTLE
Parent terms: is a autosomal dominant disease; is a temporal lobe epilepsy
Evidence codes: ISO sequence orthology

Genes annotated directly (1):
- Nprl3 (NPR3-like, GATOR1 complex subunit): ISO from ClinVar
